NONHSAG034087
Homo sapiens, miEAA, NPInter mature

microRNAs (4):
- hsa-miR-539-3p
- hsa-miR-487a-3p
- hsa-miR-485-3p
- hsa-miR-154-3p
